Relations of Homo sapiens TPT1P8 in MSigDB transcription factor motif sets, through Pathway Commons

TPT1P8 has its expression controlled by ATF3; POU2F1.